# Site of polarized growth

Organism: Homo sapiens
Source: Enrichr library Jensen COMPARTMENTS
Set type: proteins located in a subcellular compartment
Resource: http://compartments.jensenlab.org/

Genes (137):
- ABI1 (abl interactor 1)
- ADCY10 (adenylate cyclase 10)
- ADGRL1 (adhesion G protein-coupled receptor L1)
- ALS2 (alsin Rho guanine nucleotide exchange factor ALS2)
- AMFR (autocrine motility factor receptor)
- ANG (angiogenin)
- APBB1 (amyloid beta precursor protein binding family B member 1)
- APBB2 (amyloid beta precursor protein binding family B member 2)
- APP (amyloid beta precursor protein)
- ARHGAP4 (Rho GTPase activating protein 4)
- ARPC3 (actin related protein 2/3 complex subunit 3)
- BASP1 (brain abundant membrane attached signal protein 1)
- BOC (BOC cell adhesion associated, oncogene regulated)
- CBL (Cbl proto-oncogene)
- CCDC120 (coiled-coil domain containing 120)
- CDK5 (cyclin dependent kinase 5)
- CDK5R1 (cyclin dependent kinase 5 regulatory subunit 1)
- CDKL5 (cyclin dependent kinase like 5)
- CIB1 (calcium and integrin binding 1)
- CLASP2 (cytoplasmic linker associated protein 2)
- CNR1 (cannabinoid receptor 1)
- COBL (cordon-bleu WH2 repeat protein)
- CRTAC1 (cartilage acidic protein 1)
- CSNK1E (casein kinase 1 epsilon)
- CTNND1 (catenin delta 1)
- CXADR (CXADR cell adhesion molecule)
- CYTH2 (cytohesin 2)
- DBN1 (drebrin 1)
- DCTN2 (dynactin subunit 2)
- DICER1 (dicer 1, ribonuclease III)
- DLG3 (discs large MAGUK scaffold protein 3)
- DNM2 (dynamin 2)
- DOCK7 (dedicator of cytokinesis 7)
- DPYSL2 (dihydropyrimidinase like 2)
- DPYSL3 (dihydropyrimidinase like 3)
- DSCAM (DS cell adhesion molecule)
- DTNBP1 (dystrobrevin binding protein 1)
- DVL1 (dishevelled segment polarity protein 1)
- EPHA4 (EPH receptor A4)
- EPS8 (EGFR pathway substrate 8, signaling adaptor)
- ERC2 (ELKS/RAB6-interacting/CAST family member 2)
- EXOC4 (exocyst complex component 4)
- EXOC7 (exocyst complex component 7)
- EXOC8 (exocyst complex component 8)
- FGF13 (fibroblast growth factor 13)
- FKBP15 (FKBP prolyl isomerase family member 15)
- FKBP4 (FKBP prolyl isomerase 4)
- FLRT3 (fibronectin leucine rich transmembrane protein 3)
- FMR1 (fragile X messenger ribonucleoprotein 1)
- FRMD7 (FERM domain containing 7)
- FRY (FRY microtubule binding protein)
- FRYL (FRY like transcription coactivator)
- FSCN1 (fascin actin-bundling protein 1)
- GAP43 (growth associated protein 43)
- GDPD5 (glycerophosphodiester phosphodiesterase domain containing 5)
- GPM6A (glycoprotein M6A)
- GPRIN1 (G protein regulated inducer of neurite outgrowth 1)
- GRM6 (glutamate metabotropic receptor 6)
- GSK3B (glycogen synthase kinase 3 beta)
- HNRNPR (heterogeneous nuclear ribonucleoprotein R)
- IGF2BP1 (insulin like growth factor 2 mRNA binding protein 1)
- IGHMBP2 (immunoglobulin mu DNA binding protein 2)
- INPP5J (inositol polyphosphate-5-phosphatase J)
- IQGAP1 (IQ motif containing GTPase activating protein 1)
- ITGA3 (integrin subunit alpha 3)
- KATNB1 (katanin regulatory subunit B1)
- KIF20B (kinesin family member 20B)
- KIF21B (kinesin family member 21B)
- KIF5B (kinesin family member 5B)
- KLC1 (kinesin light chain 1)
- KPTN (kaptin, actin binding protein)
- L1CAM (L1 cell adhesion molecule)
- LAMP5 (lysosome associated membrane protein 5)
- LRRK2 (leucine rich repeat kinase 2)
- LRRTM1 (leucine rich repeat transmembrane neuronal 1)
- MAP3K12 (mitogen-activated protein kinase kinase kinase 12)
- MAPK8IP1 (mitogen-activated protein kinase 8 interacting protein 1)
- MAPT (microtubule associated protein tau)
- MYH10 (myosin heavy chain 10)
- MYH14 (myosin heavy chain 14)
- MYO5A (myosin VA)
- NDRG2 (NDRG family member 2)
- NECTIN1 (nectin cell adhesion molecule 1)
- NGEF (neuronal guanine nucleotide exchange factor)
- NRP1 (neuropilin 1)
- NRSN1 (neurensin 1)
- NRXN1 (neurexin 1)
- OLFM1 (olfactomedin 1)
- ORAI2 (ORAI calcium release-activated calcium modulator 2)
- OTX2 (orthodenticle homeobox 2)
- PAFAH1B1 (platelet activating factor acetylhydrolase 1b regulatory subunit 1)
- PALLD (palladin, cytoskeletal associated protein)
- PARD3 (par-3 family cell polarity regulator)
- PCDH9 (protocadherin 9)
- PCDHGB1 (protocadherin gamma subfamily B, 1)
- PI4K2A (phosphatidylinositol 4-kinase type 2 alpha)
- PPP1R9A (protein phosphatase 1 regulatory subunit 9A)
- PREX1 (phosphatidylinositol-3,4,5-trisphosphate dependent Rac exchange factor 1)
- PSEN1 (presenilin 1)
- PTBP2 (polypyrimidine tract binding protein 2)
- PTCH1 (patched 1)
- PTK2B (protein tyrosine kinase 2 beta)
- PTPRO (protein tyrosine phosphatase receptor type O)
- RAC3 (Rac family small GTPase 3)
- RASGRF1 (Ras protein specific guanine nucleotide releasing factor 1)
- RTN4R (reticulon 4 receptor)
- RUFY3 (RUN and FYVE domain containing 3)
- SETX (senataxin)
- SHANK2 (SH3 and multiple ankyrin repeat domains 2)
- SHTN1 (shootin 1)
- SIGMAR1 (sigma receptor chaperone 1)
- SIRT2 (sirtuin 2)
- SNAP25 (synaptosome associated protein 25)
- SNCA (synuclein alpha)
- STMN2 (stathmin 2)
- STMN3 (stathmin 3)
- STMN4 (stathmin 4)
- STX3 (syntaxin 3)
- TENM2 (teneurin transmembrane protein 2)
- THY1 (Thy-1 cell surface antigen)
- TIAM1 (TIAM Rac1 associated GEF 1)
- TIAM2 (TIAM Rac1 associated GEF 2)
- TIMP2 (TIMP metallopeptidase inhibitor 2)
- TMOD2 (tropomodulin 2)
- TOR1A (torsin family 1 member A)
- TRPC5 (transient receptor potential cation channel subfamily C member 5)
- TRPM1 (transient receptor potential cation channel subfamily M member 1)
- TRPV2 (transient receptor potential cation channel subfamily V member 2)
- TRPV4 (transient receptor potential cation channel subfamily V member 4)
- TSC1 (TSC complex subunit 1)
- TSHZ3 (teashirt zinc finger homeobox 3)
- TWF2 (twinfilin actin binding protein 2)
- USP9X (ubiquitin specific peptidase 9 X-linked)
- UTRN (utrophin)
- WHRN (whirlin)
- ZFYVE27 (zinc finger FYVE-type containing 27)
- ZPR1 (ZPR1 zinc finger)
